PMC2657106__F1
Homo sapiens, Harmonizome dataset PFOCR Pathway Figure Associations 2023

Activation of the G2/M checkpoint after DNA damage (Pathway Figure Optical Character Recognition, )

Study: PMC2657106
Link: https://pfocr.wikipathways.org/figures/PMC2657106__F1.html
Set type: pathway

Genes (7):
APC, ATM, ATR, CDK1, MYT1, PLK1, WEE1
